Aplasia/Hypoplasia of the tarsal bones
Homo sapiens, Human Phenotype Ontology gene annotations

Absence or underdevelopment of the tarsal bones.

Identifier: HP:0008363
Synonyms: Absent/small ankle bone; Absent/underdeveloped ankle bone; Aplastic/hypoplastic tarsals
Parent terms: is a Abnormality of the tarsal bones; is a Aplasia/Hypoplasia involving bones of the feet
Child terms with annotated genes: Aplasia of the tarsal bones (1); Hypoplasia of the calcaneus (3)

Genes with this phenotype in their diseases (1):
- WNT7A (Wnt family member 7A): phocomelia, Schinzel type (OMIM:276820, frequent)

Further genes annotated to more specific terms (4):
LBR, EIF4A3, HDAC6, LMBR1
